PMC3952878 F4
Homo sapiens, Enrichr library PFOCR Pathways 2023

Study: PMC3952878
Set type: genes read from a pathway figure of a published paper
Resource: https://pfocr.wikipathways.org/

Genes (11):
APC, CD44, GSK3B, LRP5, LRP6, MTOR, MYC, NANOG, SHH, SOX2, TGFBR2
